# Actin filaments (subcellular location)

Organism: Homo sapiens
Source: Human Protein Atlas

Genes (253):
TARS1, SIPA1L1, PLCB4, GFRAL, DDIT4L, DIP2A, PARVB, ZFP62, CDC42EP4, CSNK1D, ZC2HC1A, MYH9, XIRP1, TIGD6, GPX8, XKR6, SYNPO, ATP12A, SERPINB8, AXL, CACNA1E, LIMCH1, PDLIM1, MAP3K10, NDC1,
PAWR, CRTAP, NPFFR2, TMEM63B, SEC16B, ARHGAP21, TAX1BP3, PALLD, CTPS1, PDLIM7, PKD2L1, TPM1, GABRA5, MRPS10, PTPN11, LMOD2, RMDN1, DMWD, INTS6, ACTN1, MACF1, ACTA2, ACTN2, ELMOD2, GSN,
LRCH1, GPR137, STOX2, KCNN1, BCO1, CCDC190, DHDH, DDC, ARSJ, PALMD, SEPTIN5, STMND1, TPM3, BPIFB4, SZT2, NUP85, MAP3K6, PPP4R1, NTN1, NPTX2, SLC5A9, TMEM109, HELZ, MACIR, ARHGAP33,
CNN3, SMTN, TAS2R10, ONECUT2, GRHL3, LSM6, SVIL, ATG4A, PPP2R3C, NEXN, IFT38, DBN1, CRK, ENPP2, SLC25A48, SRMS, CALD1, NAA60, UQCC1, SEPTIN2, SSH3, SCNN1D, APPL1, SYNPO2, NFE2,
KCNK6, ATP6V1H, SEPTIN7, TRIM71, DDR2, FNDC7, MCMDC2, AFAP1, CNNM4, CLK4, TMTC2, H1-0, SWAP70, LIMA1, SEPTIN8, FCHSD2, TMEM50A, PRKRIP1, MTMR9, ACACA, SLC46A3, RNF25, FHL2, EPAS1, FAM167B,
ACTN3, FRMD1, LYZ, TNFRSF25, FABP2, FLT1, TRAFD1, SPRY2, CAMTA2, ERVFRD-1, SPRYD3, PHOSPHO1, DDX59, RAI14, LUZP1, SIGLEC10, LY6K, KIF19, BZW2, MYO3A, ILK, STRN3, RGS7BP, BRICD5, IMPA1,
FGD4, PPP1R12B, RARA, ANKRD23, SEPTIN9, DRC9, FAM216A, SSTR3, TNFRSF10D, APBB3, ZSCAN29, EQTN, FMN2, LRRFIP2, LAD1, PDRG1, ARL13A, WDR47, ZNF74, CDC42EP3, LCP1, RFLNB, EXD3, PARVA, CDC42EP1,
POU6F1, SEPTIN10, CCDC71L, PDLIM4, TAGLN2, FILIP1, KLHL23, PPP1R12A, EFR3B, HS6ST3, IFT46, CNN1, BICDL2, SEPTIN3, ARAP2, NPM3, NCOA5, ZNF185, ANG, TNNC1, CNBD2, FLNA, ZNF846, WWC3, MYLK,
SHLD2, MAGEF1, PDLIM2, ZSCAN22, MYH10, LPIN2, TRMT10A, FZD2, AVEN, CORIN, DOCK1, MPP4, NEGR1, PARD6A, ZYX, RTN4RL1, RND1, CCDC69, PSTK, LYSMD4, KLHL14, CNR1, RGS22, FLNB, SCN9A,
SEPTIN1, MPRIP, BBOX1, AMIGO3, TBC1D9B, TMOD3, ANKRD62, TMEM17, ACTN4, GPR27, PSMD1, CCDC121, ICOS, RTN4R, ERBB3, EPHA3, TPM4, PLAT, CDK18, TCTN1, WDR93, CYP20A1, LMO7, GAS7, TEKT5,
SPECC1L, CNN2, NEURL1B
